Gene list: Processing-defective Hh variants abrogate ligand secretion
Species: Homo sapiens
Database: Harmonizome dataset Reactome Pathways 2014
Set type: pathway

Genes (64):
- PSMD6 (proteasome 26S subunit, non-ATPase 6)
- PSMA3 (proteasome 20S subunit alpha 3)
- PSMB6 (proteasome 20S subunit beta 6)
- PSMD7 (proteasome 26S subunit, non-ATPase 7)
- UBC (ubiquitin C)
- GPC5 (glypican 5)
- SEL1L (SEL1L adaptor subunit of SYVN1 ubiquitin ligase)
- UBB (ubiquitin B)
- PSMB2 (proteasome 20S subunit beta 2)
- DERL2 (derlin 2)
- P4HB (prolyl 4-hydroxylase subunit beta)
- SHH (sonic hedgehog signaling molecule)
- DISP2 (dispatched RND transporter family member 2)
- PSMA8 (proteasome 20S subunit alpha 8)
- PSMB9 (proteasome 20S subunit beta 9)
- PSME2 (proteasome activator subunit 2)
- PSMA4 (proteasome 20S subunit alpha 4)
- PSMD9 (proteasome 26S subunit, non-ATPase 9)
- PSME3 (proteasome activator subunit 3)
- NOTUM (notum, palmitoleoyl-protein carboxylesterase)
- PSMF1 (proteasome inhibitor subunit 1)
- IHH (Indian hedgehog signaling molecule)
- PSMD3 (proteasome 26S subunit, non-ATPase 3)
- DHH (desert hedgehog signaling molecule)
- PSMD4 (proteasome 26S subunit ubiquitin receptor, non-ATPase 4)
- PSMD14 (proteasome 26S subunit, non-ATPase 14)
- RPS27A (ribosomal protein S27a)
- PSMD12 (proteasome 26S subunit, non-ATPase 12)
- PSMC3 (proteasome 26S subunit, ATPase 3)
- PSMB8 (proteasome 20S subunit beta 8)
- SYVN1 (synoviolin 1)
- PSME4 (proteasome activator subunit 4)
- PSMD13 (proteasome 26S subunit, non-ATPase 13)
- PSMB3 (proteasome 20S subunit beta 3)
- PSMD11 (proteasome 26S subunit, non-ATPase 11)
- PSMD10 (proteasome 26S subunit, non-ATPase 10)
- PSMC2 (proteasome 26S subunit, ATPase 2)
- PSMC6 (proteasome 26S subunit, ATPase 6)
- ERLEC1 (endoplasmic reticulum lectin 1)
- PSMA5 (proteasome 20S subunit alpha 5)
- SCUBE2 (signal peptide, CUB domain and EGF like domain containing 2)
- PSMA2 (proteasome 20S subunit alpha 2)
- UBA52 (ubiquitin A-52 residue ribosomal protein fusion product 1)
- PSMA1 (proteasome 20S subunit alpha 1)
- ADAM17 (ADAM metallopeptidase domain 17)
- PSMD5 (proteasome 26S subunit, non-ATPase 5)
- VCP (valosin containing protein)
- PSMB7 (proteasome 20S subunit beta 7)
- PSMD2 (proteasome 26S subunit ubiquitin receptor, non-ATPase 2)
- PSMB5 (proteasome 20S subunit beta 5)
- PSMB10 (proteasome 20S subunit beta 10)
- PSMD1 (proteasome 26S subunit, non-ATPase 1)
- OS9 (OS9 endoplasmic reticulum lectin)
- PSMC5 (proteasome 26S subunit, ATPase 5)
- PSMC4 (proteasome 26S subunit, ATPase 4)
- PSMD8 (proteasome 26S subunit, non-ATPase 8)
- PSMB1 (proteasome 20S subunit beta 1)
- PSMA6 (proteasome 20S subunit alpha 6)
- PSMB4 (proteasome 20S subunit beta 4)
- PSMC1 (proteasome 26S subunit, ATPase 1)
- PSME1 (proteasome activator subunit 1)
- PSMB11 (proteasome subunit beta 11)
- PSMA7 (proteasome 20S subunit alpha 7)
- HHAT (hedgehog acyltransferase)
